Compounds and their targets, Probes & Drugs
Organism: Homo sapiens
Each line gives the genes, then the name.

CAPN1 (covalent) -> PD140406
CAPN1 (covalent; biochemical pActivity 4.4) -> PD140392
CAPN1 (covalent; biochemical pActivity 4.52) -> PD140381
CAPN1 (covalent; biochemical pActivity 4.6) -> PD140408
CAPN1 (covalent; biochemical pActivity 4.7) -> PD140404
CAPN1 (covalent; biochemical pActivity 4.82) -> PD140339
CAPN1 (covalent; biochemical pActivity 4.82) -> PD140394
CAPN1 (covalent; biochemical pActivity 5.0) -> PD140387
CAPN1 (covalent; biochemical pActivity 5.05) -> PD140400
CAPN1 (covalent; biochemical pActivity 5.22) -> PD140383
CAPN1 (covalent; biochemical pActivity 5.22) -> PD140396
CAPN1 (covalent; biochemical pActivity 5.3) -> PD140371
CAPN1 (covalent; biochemical pActivity 5.3) -> PD140414
CAPN1 (covalent; biochemical pActivity 5.46) -> PD140335
CAPN1 (covalent; biochemical pActivity 5.46) -> PD140353
CAPN1 (covalent; biochemical pActivity 5.49) -> PD140402
CAPN1 (covalent; biochemical pActivity 5.52) -> PD140363
CAPN1 (covalent; biochemical pActivity 5.6) -> PD140333
CAPN1 (covalent; biochemical pActivity 5.6) -> PD140369
CAPN1 (covalent; biochemical pActivity 5.7) -> PD140345
CAPN1 (covalent; biochemical pActivity 5.7) -> PD140412
CAPN1 (covalent; biochemical pActivity 5.74) -> PD140373
CAPN1 (covalent; biochemical pActivity 5.82) -> PD140410
CAPN1 (covalent; biochemical pActivity 5.96) -> PD140349
CAPN1 (covalent; biochemical pActivity 6.0) -> PD140377
CAPN1 (covalent; biochemical pActivity 6.0) -> PD140421
CAPN1 (covalent; biochemical pActivity 6.1) -> PD140379
CAPN1 (covalent; biochemical pActivity 6.15) -> PD140385
CAPN1 (covalent; biochemical pActivity 6.3); CTSB (biochemical pActivity 6.19) -> PD140391
CAPN1 (covalent; biochemical pActivity 6.4) -> PD140337
CAPN1 (covalent; biochemical pActivity 6.4) -> PD140389
CAPN1 (covalent; biochemical pActivity 6.4) -> PD140420
CAPN1 (covalent; biochemical pActivity 6.41); CTSB (biochemical pActivity 6.92) -> PD140355
CAPN1 (covalent; biochemical pActivity 6.46) -> PD140359
CAPN1 (covalent; biochemical pActivity 6.46); CTSB (biochemical pActivity 7.0) -> PD140416
CAPN1 (covalent; biochemical pActivity 6.55) -> PD140341
CAPN1 (covalent; biochemical pActivity 6.6) -> PD140343
CAPN1 (covalent; biochemical pActivity 6.6) -> PD140347
CAPN1 (covalent; biochemical pActivity 6.66) -> PD140375
CAPN1 (covalent; biochemical pActivity 6.7); CTSB (biochemical pActivity 7.4) -> PD140418
